Compound: PD119745
Species: Homo sapiens
Database: Probes & Drugs

Targets (9):
- F10 (coagulation factor X): biochemical pActivity 5.1
- F2 (coagulation factor II, thrombin): biochemical pActivity 8.19
- HPN (hepsin): cellular pActivity 5.35
- PLG (plasminogen): biochemical pActivity 4.52
- PRSS1 (serine protease 1): biochemical pActivity 6.77
- PRSS2 (serine protease 2): biochemical pActivity 6.16
- PRSS3 (serine protease 3): biochemical pActivity 6.16
- SERPINC1 (serpin family C member 1): biochemical pActivity 6.24
- TRY3: biochemical pActivity 6.16
